Organism: Homo sapiens
Source: DisGeNET, all sources
Class: Neoplastic Process

Score below 0.1, mostly text-mined (14):
AFP, ERBB3, FOLH1, HIF1A, CCL2, TP53, VEGFA, TRIP4, PITPNC1, FOXP1, ATAD2, SLC7A10, MIR214, CCR2

Disease: Secondary malignant neoplasm of omentum
UMLS: C0346991
